Gene set: Polyendocrine-polyneuropathy syndrome ORPHA:453533
Species: Homo sapiens
Database: Enrichr library Orphanet Augmented 2021
Set type: genes associated with a disease
Resource: http://www.orphadata.org/

Genes (101):
ACAP2, AGO4, APAF1, APC, ARHGEF11, ASH1L, ATAD2B, ATP2B1, ATP6V1A, AVL9, BACH1, BAZ2B, BIRC6, BLTP1, BLTP3B, BMP2K, BOD1L1, BRAF, CCDC88A, CEP192, CEP350, CHD9, CLASP2, DICER1, DIP2B,
DMXL1, DMXL2, DOCK4, DOP1A, FGD4, FKBP15, FNIP1, FRYL, GPATCH2L, GRK3, HELZ, HERC1, KANSL1L, KIAA0232, KIDINS220, KMT2C, LPGAT1, MAP3K2, MARCHF1, MED13, MED13L, MEGF9, MKLN1, MON2, MYCBP2,
MYO5A, NAIP, NIN, NIPBL, NR2C2, NUFIP2, PCNX1, PICALM, PIKFYVE, PLEKHM3, PLXNC1, PPIP5K2, PRR14L, RAPGEF2, RELCH, RICTOR, RNF169, SBF2, SETX, SHTN1, SLC8A1, SMG1, SNX13, SNX27, SNX30,
SPAG9, SPG11, SYNJ1, TAF1, TAOK1, TET2, TMEM170B, TMOD2, TRAPPC11, TRIP12, UBN2, UBR2, USP32, USP34, VPS13B, VPS13C, VPS8, WASHC4, WDFY3, YES1P1, ZBTB37, ZDHHC17, ZFYVE16, ZNF518A, ZNF638,
ZSWIM6
